Organism: Homo sapiens
Source: Harmonizome dataset GeneRIF Biological Term Annotations
Set type: biological term
Association: gene-biological term associations from literature-supported statements describing functions of genes
Measurement: association by literature curation

Genes (13):
PITPNM1, DGKB, TRPC3, PRKCG, DGKE, PNPLA2, PRKCA, RASGRP3, DAG1, TRPC6, LIPE, PRKD1, RASGRP1

Gene list: dag
